Gene list: reuptake
Species: Homo sapiens
Database: Harmonizome dataset GeneRIF Biological Term Annotations
Set type: biological term
Association: gene-biological term associations from literature-supported statements describing functions of genes
Measurement: association by literature curation

Genes (26):
- ADRB1 (adrenoceptor beta 1)
- APOA1 (apolipoprotein A1)
- BDNF (brain derived neurotrophic factor)
- BMP7 (bone morphogenetic protein 7)
- CNR1 (cannabinoid receptor 1)
- COMT (catechol-O-methyltransferase)
- CYP2D6 (cytochrome P450 family 2 subfamily D member 6 (gene/pseudogene))
- GCH1 (GTP cyclohydrolase 1)
- GNB3 (G protein subunit beta 3)
- HTR1A (5-hydroxytryptamine receptor 1A)
- HTR2A (5-hydroxytryptamine receptor 2A)
- INS (insulin)
- P2RX7 (purinergic receptor P2X 7)
- PKD1 (polycystin 1, transient receptor potential channel interacting)
- PLN (phospholamban)
- SERPINE1 (serpin family E member 1)
- SLC1A2 (solute carrier family 1 member 2)
- SLC22A2 (solute carrier family 22 member 2)
- SLC22A3 (solute carrier family 22 member 3)
- SLC29A4 (solute carrier family 29 member 4)
- SLC5A5 (solute carrier family 5 member 5)
- SLC6A2 (solute carrier family 6 member 2)
- SLC6A3 (solute carrier family 6 member 3)
- SLC6A4 (solute carrier family 6 member 4)
- TPH2 (tryptophan hydroxylase 2)
- VEGFA (vascular endothelial growth factor A)
